# PMC2910789__F1

Organism: Homo sapiens
Source: Harmonizome dataset PFOCR Pathway Figure Associations 2024
Set type: pathway
Association: protein-pathway associations extracted from figures in published literature
Measurement: association by literature curation

Selected IGF-axis genes that encode core components of IGF-axis upstream the PI3K/AKT/mTOR and RAS/MAPK/ERK pathway (Pathway Figure Optical Character Recognition, )

Genes (10):
IGF1 IGF1R IGF2 IGFBP1 IGFBP3 IGFBP5 IRS1 IRS2 IRS4 MTOR

Study: PMC2910789
Link: https://pfocr.wikipathways.org/figures/PMC2910789__F1.html
